melanin biosynthetic process (GO:0042438)
Homo sapiens, miEAA, GO Annotations indirect mature

microRNAs (46):
hsa-miR-3161 hsa-miR-1249-5p hsa-miR-5692b hsa-miR-1299 hsa-miR-526b-5p hsa-miR-7111-3p hsa-miR-302b-5p hsa-miR-192-5p hsa-miR-615-3p hsa-miR-516a-3p hsa-miR-7856-5p hsa-miR-2054 hsa-miR-330-5p hsa-miR-4753-5p hsa-miR-382-3p hsa-miR-7975 hsa-miR-4477b hsa-miR-6783-5p hsa-miR-302d-5p hsa-miR-499a-5p hsa-miR-6780a-3p hsa-miR-4668-3p hsa-miR-155-5p hsa-miR-5706 hsa-miR-516b-3p
hsa-miR-181a-5p hsa-miR-4280 hsa-miR-6869-5p hsa-miR-4782-5p hsa-miR-5692c hsa-miR-6881-3p hsa-miR-3163 hsa-miR-4432 hsa-miR-506-3p hsa-miR-6515-5p hsa-miR-889-3p hsa-miR-6797-5p hsa-miR-1183 hsa-miR-599 hsa-miR-124-3p hsa-miR-516b-5p hsa-miR-335-5p hsa-miR-7162-5p hsa-miR-2115-5p hsa-miR-8087 hsa-miR-215-5p
